# Phosphatidylserine Acyl-Chain Remodeling (GO:0036150)

Organism: Homo sapiens
Source: Enrichr library GO Biological Process 2026
Set type: genes annotated to a Gene Ontology biological process
Resource: http://www.geneontology.org/

Genes (9):
- PLA2G2F (phospholipase A2 group IIF)
- MBOAT1 (membrane bound glycerophospholipid O-acyltransferase 1)
- PLA1A (phospholipase A1 member A)
- OSBPL8 (oxysterol binding protein like 8)
- OSBPL5 (oxysterol binding protein like 5)
- LPCAT4 (lysophosphatidylcholine acyltransferase 4)
- LPCAT3 (lysophosphatidylcholine acyltransferase 3)
- OSBPL10 (oxysterol binding protein like 10)
- MBOAT2 (membrane bound glycerophospholipid O-acyltransferase 2)
